Organism: Homo sapiens
Source: Harmonizome dataset CellMarker Gene-Cell Type Associations
Set type: cell type
Association: gene-cell type associations by data aggregation
Measurement: association by data aggregation

Genes (23):
- RSPO3 (R-spondin 3)
- THY1 (Thy-1 cell surface antigen)
- WNT2B (Wnt family member 2B)
- CHI3L1 (chitinase 3 like 1)
- TAGLN (transgelin)
- CDH5 (cadherin 5)
- WNT5B (Wnt family member 5B)
- PLVAP (plasmalemma vesicle associated protein)
- CD36 (CD36 molecule (CD36 blood group))
- CD68 (CD68 molecule)
- S100B (S100 calcium binding protein B)
- RGS5 (regulator of G protein signaling 5)
- BMP4 (bone morphogenetic protein 4)
- ACKR1 (atypical chemokine receptor 1 (Duffy blood group))
- CCL11 (C-C motif chemokine ligand 11)
- RBP7 (retinol binding protein 7)
- ACTA2 (actin alpha 2, smooth muscle)
- CLEC9A (C-type lectin domain containing 9A)
- SOX10 (SRY-box transcription factor 10)
- VWA1 (von Willebrand factor A domain containing 1)
- MADCAM1 (mucosal vascular addressin cell adhesion molecule 1)
- SOX17 (SRY-box transcription factor 17)
- XCR1 (X-C motif chemokine receptor 1)

Gene set: Stromal cell_Colon_Human
Stromal cell cell from Colon tissue from Human (CL_0000499) (CellMarker)
